Organism: Mus musculus
Source: MSigDB 2026.2.Mm, Mammalian Phenotype Ontology

Members (313):
3425401B19Rik, 4933430I17Rik, A1cf, Aars1, Abcb11, Abcc9, Abcg8, Abi3bp, Abitram, Ace2, Acot12, Adam7, Adamtsl2, Adcy6, Adipoq, Adm, Adra1b, Aifm1, Akap12, Akap13, Aldh2, Alpk3, Ank2, Anpep, Anxa6,
Ap4e1, Apln, Aplnr, Arrb1, Arsb, Asb7, Asph, Asxl3, Ate1, Atp1a1, Atp1a2, Atp2a2, Atp2b1, Atp5if1, Atpaf1, Avpi1, Babam1, Bag5, Baiap2l2, Bcar1, Bcl2l13, Braf, Cacna1c, Cacna2d1, Calb1,
Cap2, Casq2, Cav1, Cav3, Ccr2, Cdc26, Cdc42, Cdk5rap1, Cert1, Chd4, Cirbil, Ckm, Cldn12, Clec9a, Clu, Cmtm3, Cmya5, Cnot3, Col1a1, Corin, Cox14, Cox7a1, Creg1, Crem, Cryab,
Csnk1g2, Csrp3, Ctnna3, Ctsl, Cyp19a1, D830005E20Rik, Ddr2, Des, Dkk1, Dmd, Dnm1l, Dsc2, Dsg2, Dusp14, Dusp8, Ecsit, Ednrb, Efna1, Eftud2, Egfr, Eif4ebp1, Emd, Ep300, Ergic2, Ergic3,
Erp44, Fam120b, Fbxo10, Fbxw5, Fgf2, Fhod3, Fkbp1a, Fnip1, Fxyd1, Fzd8, Galnt1, Gas2l3, Gata5, Gipc1, Gja1, Gjc1, Glrx3, Gpld1, Grem2, Grk2, Gt(ROSA)26Sor, Hadha, Hand2, Hbegf, Hcn4,
Hdnr, Hectd3, Hey2, Hilpda, Hmox1, Hopx, Hprt1, Hrc, Hspb8, Icam1, Idua, Ier3, Igf1, Il18, Il6, Ins2, Irx4, Itgb3, Ivns1abp, Izumo2, Jup, Kansl1, Kcng2, Klf15, Klf3,
Klhl29, Klk1, Kras, Lama4, Lamp2, Ldb3, Lemd2, Lep, Lepr, Leprotl1, Lims2, Lmna, Lmod2, Lmod3, Lrrc10, Lrrc25, Lztr1, Map3k1, Mapk1, Mapk14, Mapk8, Mb, Med30, Mef2c, Micu2,
Mir208a, Mir22, Mlip, Mmp9, Mpp3, Mrgprd, Mrps12, Mrps34, Mtg1, Mtmr14, Mybpc3, Myh10, Myh6, Myl2, Mylk3, Myoz2, Myzap, Ncam2, Ncf1, Ndrg4, Ndufs6, Nedd4l, Nek6, Nexn, Ngf,
Nkx2-5, Nol3, Nos1, Nos1ap, Nos3, Nrg1, Nxn, Nxnl2, Obscn, Pard3b, Pax3, Pdc, Pdcd1, Pde1a, Pde4d, Pdlim3, Pdlim5, Perm1, Pex1, Pik3cg, Pkn1, Pla2g10, Pla2g5, Plat, Platr4,
Plau, Plce1, Plin5, Pln, Pnpla2, Ppargc1a, Ppp1r12b, Ppp1r13l, Ppp3r1, Prdm4, Prkag2, Prkca, Prkg1, Ptcd1, Ptpn11, Raf1, Rangrf, Rbm20, Rbm39, Rbpj, Rbpms, Rims4, Rpl3l, Rrad, Rreb1,
Rxra, Ryr2, S100a1, Sall3, Scn5a, Sectm1a, Sfrp2, Sgcd, Sh3tc1, Shc1, Slc2a5, Slc4a1, Slc6a4, Slc6a6, Slc8a1, Sln, Smad7, Smarcd3, Sod1, Sod2, Speg, Spp1, Srl, Srsf5, Sspn,
Strip2, Sulf1, Synm, Tbc1d25, Tbx20, Tbx3, Tecrl, Terc, Thbs4, Thra, Timp3, Tincr, Tmem70, Tmod1, Tmprss2, Tnf, Tnnc1, Tnni3k, Tnnt2, Tns3, Tph1, Trim54, Trp53bp1, Trpm2, Ttn,
Txnip, Ube3c, Uvrag, Vav3, Vcl, Vegfa, Vgll4, Wars1, Xiap, Xirp1, Zfp235, Zfp280d, Zfpm2

Set: MP_ABNORMAL_CARDIAC_MUSCLE_CONTRACTILITY
altered ability of the heart muscle to shorten or to develop increased tension, often measured by dP/dT max, fractional shortening (FS), velocity of circumferential fiber shortening (Vcfc), peak of aortic outflow velocity (PAV), and ventricular ejection fraction volume
Exact source: MP:0002972
